decreased urine urea nitrogen level
Rattus norvegicus, Rat Genome Database, Mammalian Phenotype annotations

abnormally low amounts of nitrogen in the form of urea in the urine

Identifier: MP:0011467
Parent terms: is a abnormal urine urea nitrogen level

Genes whose perturbation gives this phenotype (1):
- Ctns (cystinosin, lysosomal cystine transporter): PMID:35695380
